Organism: Gallus gallus
Source: Gene Ontology annotations
Aspect: cellular component
Evidence codes: IBA biological aspect of ancestor; IEA electronic annotation; ISS sequence or structural similarity

Genes annotated directly (7):
- ACTR6 (ARP6 actin-related protein 6 homolog): part of, IBA; IEA
- ANP32E (acidic nuclear phosphoprotein 32 family member E): part of, IEA; ISS
- BRD8 (bromodomain containing 8): part of, IEA
- CFDP1 (craniofacial development protein 1): part of, IBA
- EP400 (E1A binding protein p400): part of, IBA; IEA
- ING3 (inhibitor of growth family member 3): part of, IEA; ISS
- VPS72 (vacuolar protein sorting 72 homolog): part of, IBA

GO term: Swr1 complex
A multisubunit protein complex that is involved in chromatin remodeling. It is required for the incorporation of the histone variant H2AZ into chromatin. In S. cerevisiae, the complex contains Swr1p, a Swi2/Snf2-related ATPase, and 12 additional subunits.
Identifier: GO:0000812
Synonyms: SWR-C
Parent terms: is a histone deacetylase complex; is a INO80-type complex; part of nuclear chromosome
